# RO0282586-000

Organism: Homo sapiens
Source: Probes & Drugs

Targets (23):
- ACVR2B (activin A receptor type 2B): inhibitor; biochemical pActivity 6.0
- AURKA (aurora kinase A): inhibitor; biochemical pActivity 7.52
- AURKB (aurora kinase B): inhibitor; biochemical pActivity 7.46
- CDKL5 (cyclin dependent kinase like 5): inhibitor; biochemical pActivity 6.13
- FGFR1 (fibroblast growth factor receptor 1): inhibitor; biochemical pActivity 5.89
- FLT3 (fms related receptor tyrosine kinase 3): inhibitor; biochemical pActivity 5.83
- FLT4 (fms related receptor tyrosine kinase 4): inhibitor; biochemical pActivity 7.08
- GSK3A (glycogen synthase kinase 3 alpha): inhibitor; biochemical pActivity 7.52
- GSK3B (glycogen synthase kinase 3 beta): inhibitor; biochemical pActivity 7.36
- MAP3K1 (mitogen-activated protein kinase kinase kinase 1): inhibitor; biochemical pActivity 6.06
- MAP3K5 (mitogen-activated protein kinase kinase kinase 5): inhibitor; biochemical pActivity 5.65
- MAPK10 (mitogen-activated protein kinase 10): inhibitor; biochemical pActivity 5.81
- MAPK9 (mitogen-activated protein kinase 9): inhibitor; biochemical pActivity 6.25
- NQO2 (N-ribosyldihydronicotinamide:quinone dehydrogenase 2): inhibitor; biochemical pActivity 6.59
- NUAK1 (NUAK family kinase 1): inhibitor; biochemical pActivity 5.8
- PLK4 (polo like kinase 4): inhibitor; biochemical pActivity 6.47
- PRKAA2 (protein kinase AMP-activated catalytic subunit alpha 2): inhibitor; biochemical pActivity 5.72
- RET (ret proto-oncogene): inhibitor; biochemical pActivity 6.48
- SLK (STE20 like kinase): inhibitor; biochemical pActivity 5.69
- STK10 (serine/threonine kinase 10): inhibitor; biochemical pActivity 6.28
- STK16 (serine/threonine kinase 16): inhibitor; biochemical pActivity 5.74
- TEC (tec protein tyrosine kinase): inhibitor; biochemical pActivity 6.02
- TTN (titin): inhibitor; biochemical pActivity 6.04
